Organism: Caenorhabditis elegans
Source: WormEnrichr library GO Biological Process 2018
Set type: genes annotated to a Gene Ontology biological process

Genes (96):
- lgg-3 (Ubiquitin-like protein atg-12)
- csr-1 (Piwi domain-containing protein)
- rilp-1 (RILP-like protein 1)
- vps-34 (Phosphatidylinositol 3-kinase catalytic subunit type 3)
- elli-1 (Enlarged germline granules protein 1)
- bec-1 (Beclin homolog)
- arl-13 (ADP-ribosylation factor-like protein 13B)
- daf-11 (Receptor-type guanylate cyclase daf-11;guanylate cyclase)
- edc-3 (DFDF domain-containing protein)
- atg-2 (Autophagy-related protein 2)
- hcp-1 (HoloCentric chromosome binding Protein)
- sir-2.4 (NAD-dependent protein deacetylase sir-2.4)
- che-10 (Rootletin)
- atg-13 (Autophagy-related protein 13 homolog)
- atx-2 (Ataxin-2 homolog;Sm domain-containing protein)
- unc-98 (Zinc finger protein unc-98)
- atg-16.1 (Autophagic-related protein 16.1)
- klp-20 (Kinesin-like protein klp-20)
- unc-94 (Tropomodulin)
- dyf-2 (WD repeat-containing protein dyf-2)
- dlc-5 (Dynein light chain)
- ego-1 (RNA-directed RNA polymerase)
- dlc-4 (Dynein light chain)
- zyg-1 (putative serine/threonine-protein kinase zyg-1)
- npp-5 (Nuclear pore complex protein 5)
- epg-8 (MRG domain-containing protein)
- dlc-1 (Dynein light chain 1, cytoplasmic)
- F09G8.5 (leucine-rich repeat domain-containing protein)
- odr-3 (Guanine nucleotide-binding protein alpha-17 subunit)
- atg-4.1 (Cysteine protease atg-4.1)
- tbg-1 (Tubulin gamma chain)
- ptp-8 (TYR_PHOSPHATASE_2 domain-containing protein)
- atg-5 (Autophagy-related protein 5)
- pptr-1 (Serine/threonine-protein phosphatase 2A regulatory subunit pptr-1)
- Y105C5A.24 (Protein kinase domain-containing protein)
- dlc-2 (putative dynein light chain 2, cytoplasmic)
- gcn-2 (Eukaryotic translation initiation factor 2-alpha kinase gcn-2)
- bbs-8 (Tetratricopeptide repeat protein 8)
- epg-7 (Autophagy-related protein 11 C-terminal domain-containing protein)
- unc-59 (Septin)
- osm-12 (BBSome complex member bbs-7)
- ral-1 (small monomeric GTPase)
- dlc-3 (Dynein light chain)
- lsm-4 (putative U6 snRNA-associated Sm-like protein LSm4)
- mis-12 (uncharacterized protein)
- pptr-2 (Serine/threonine protein phosphatase 2A regulatory subunit)
- atg-18 (Autophagy-related protein 18)
- osm-5 (Intraflagellar transport protein 88 homolog)
- che-11 (WD_REPEATS_REGION domain-containing protein)
- daf-10 (Intraflagellar transport protein 122 homolog)
- hyls-1 (Centriolar and ciliogenesis-associated protein hyls-1;Hydrolethalus syndrome protein 1 homolog)
- cgh-1 (ATP-dependent RNA helicase cgh-1)
- lsm-3 (U6 snRNA-associated Sm-like protein LSm3)
- atg-16.2 (Autophagic-related protein 16.2)
- epg-6 (Ectopic P granules protein 6)
- unc-119 (Protein unc-119)
- ubxn-2 (SEP domain-containing protein;UBX domain-containing protein;UBX domain-containing protein 2)
- lgg-1 (Protein lgg-1)
- tmd-2 (Tropomodulin)
- lgg-2 (Protein lgg;Protein lgg-2)
- kbp-1 (KNL (kinetochore null) Binding Protein)
- tag-151 (Pre-rRNA-processing protein TSR1 homolog)
- unc-61 (Septin;Septin-type G domain-containing protein)
- atg-7 (Ubiquitin-like modifier-activating enzyme ATG7)
- osm-1 (Intraflagellar transport protein osm-1)
- unc-51 (Serine/threonine-protein kinase unc-51)
- che-13 (Intraflagellar transport protein che-13)
- ebp-3 (EB1 C-terminal domain-containing protein)
- osm-3 (Osmotic avoidance abnormal protein 3)
- che-3 (Cytoplasmic dynein 2 heavy chain 1)
- emc-6 (ER membrane protein complex subunit 6)
- jbts-14 (Transmembrane protein 237 homolog)
- rab-1 (RAB family)
- F52B5.2 (Protein kinase domain-containing protein)
- ebp-2 (Calponin homology domain-containing protein)
- atg-9 (Autophagy-related protein 9)
- osm-6 (Intraflagellar transport protein 52 C-terminal domain-containing protein)
- unc-108 (Ras-related protein Rab-2)
- unc-52 (Basement membrane proteoglycan;Basement membrane-specific heparan sulfate proteoglycan core protein;Ig-like domain-containing protein)
- ced-1 (Cell death abnormality protein 1)
- che-2 (WD_REPEATS_REGION domain-containing protein)
- hcp-4 (HoloCentric chromosome binding Protein)
- ebp-1 (microtubule End Binding Protein)
- drh-3 (Helicase ATP-binding domain-containing protein)
- mks-5 (Protein fantom)
- unc-101 (AP-1 complex subunit mu-1-I;MHD domain-containing protein)
- ekl-1 (Tudor domain-containing protein)
- trpp-8 (Trafficking protein particle complex subunit 8)
- C18B2.5 (G domain-containing protein)
- atg-3 (Ubiquitin-like-conjugating enzyme ATG3)
- dyf-3 (Clusterin-associated protein 1 homolog)
- dyf-5 (Serine/threonine-protein kinase dyf-5)
- patr-1 (Protein PAT1 homolog 1)
- hcp-3 (Histone H3-like centromeric protein hcp-3)
- kbp-2 (Mediator of RNA polymerase II transcription subunit 21)
- epg-9 (Autophagy-related protein 101)

Gene set: organelle assembly (GO:0070925)
